Gene list: PMC9575690-Table2.XLSX-SupplementaryTable4 Cor genes-SCYL3 SCYL3
Species: Homo sapiens
Database: Enrichr library Rummagene kinases
Study: PMC9575690
Set type: gene sets mined from supplementary tables of open-access papers
Resource: https://rummagene.com/

Genes (614):
AASDHPPT, ABI2, ABL2, ACAD8, ACVR1B, ADCK5, ADCY6, AKT1S1, AKT3, ALKBH8, ALS2, ALYREF, AMN1, ANAPC11, ANKAR, ANKRD44, ANO6, ANXA5, AP1S3, AP2S1, APLP2, ARCN1, ARF3, ARHGAP30, ARHGAP32,
ARHGDIA, ARHGEF1, ARHGEF11, ARHGEF12, ARID2, ARL16, ARMC7, ASB8, ASPM, ATAT1, ATM, ATP5F1D, ATP6V1C1, AZIN1, B4GALT3, BACE1, BATF3, BBC3, BCL2L12, BCL9L, BIRC3, BLTP3A, BLZF1, BMPR2, BOP1,
BTN2A1, BTN2A2, BTN2A3P, BUD13, CACNB1, CACYBP, CAMSAP2, CAND1, CANT1, CAPRIN1, CARMIL1, CBL, CCDC137, CCDC15, CCDC61, CCDC97, CCL4, CCL4L1, CCL4L2, CCL8, CCNT1, CCNYL1, CCNYL2, CCNYL3, CD180,
CD244, CD247, CD3D, CD3E, CD3G, CD46, CD48, CD84, CDC42SE2, CDC73, CDK11A, CDK11B, CDK5RAP1, CDKN2AIP, CDSN, CELA2A, CELA2B, CENPL, CEP164, CEP350, CEP44, CEP68, CFLAR, CHD6, CHRAC1,
CLDND2, CLIC1, CLMP, COMMD5, COMMD7, COPA, COX6C, CPNE3, CPSF1, CREB1, CRTAM, CTSC, CUL5, CWF19L2, CXCR4, CYBC1, CYC1, CYTH2, DARS2, DCAF13, DCTD, DCTN6, DCUN1D5, DDR1, DDX23,
DDX59, DDX6, DEDD, DEDD2, DENND1B, DGAT1, DHDDS, DHX34, DHX35, DMAC2, DNAJC10, DPAGT1, DSTYK, DUS1L, DUSP12, E2F5, EEF1D, EHMT2, EIF2AK3, EIF2S2, EIF3G, EIF4A3, EIF4E, ELK4, ELMO2,
ELOC, EMB, ENOPH1, ENY2, ERCC1, ETAA1, ETFB, ETV3, EXOSC4, EXTL3, FAAP100, FAM117B, FAM174C, FAM20B, FASLG, FASTKD2, FAT1, FBXL6, FBXO3, FBXO8, FCER1G, FCGR1A, FCGR1BP, FCGR2A, FCGR3A,
FCGR3B, FCRL3, FCRL5, FCRL6, FDX2, FIZ1, FKBP14, FKBP9, FLOT1, FTSJ3, FYRD1, GABBR1, GEMIN7, GFUS, GGCT, GLS, GMNN, GORAB, GPAA1, GPNMB, GPS1, GRINA, GRWD1, GSK3A, GSR,
GSTCD, GTF2E2, GTF3C3, GZMB, GZMH, GZMK, H2AZ1, HEXD, HMBOX1, HMGA1, HMGB2, HNF4G, HNRNPD, HSF1, HSPBP1, HYCC1, HYCC2, HYOU1, IER3, IFT52, IL10RA, IMMT, ING2, INO80D, INTS8,
INTS9, IPO9, IRAK4, IRF3, ISOC2, ITGAV, ITPKB, ITPR3, IVNS1ABP, IZUMO2, JOSD2, KANSL1L, KBTBD2, KCMF1, KCNJ10, KCTD18, KCTD2, KDM3A, KDM5B, KIF13B, KIF14, KIF21A, KIF2A, KIFAP3, KIFC1,
KLHL12, KLHL20, KLHL7, KLK15, KLK5, KMT2A, KMT2D, KPTN, L3MBTL1, LAMC1, LAMTOR3, LANCL1, LAPTM4B, LBH, LEMD2, LEMD3, LENG1, LIG1, LIMA1, LONRF1, LPIN3, LRIG3, LRRC14, LRRC45, LTB,
LY9, MAD2L1, MAF1, MANBA, MAPK13, MARS2, MBOAT7, MCUB, MDM4, MED4, METTL13, METTL23, METTL2A, METTL2B, MFN2, MIF4GD, MNDA, MOB4, MPND, MPZL1, MPZL2, MPZL3, MRPL13, MRPL54, MRPL58,
MRPS23, MRPS7, MTDH, MTMR2, N4BP2L2, NAB1, NARF, NAT14, NAT9, NCAPD3, NCKAP1, NCOA3, NCSTN, NDUFA11, NDUFA3, NDUFAF6, NDUFB9, NDUFS7, NEDD8, NEK2, NEK7, NFE2L3, NFRKB, NIF3L1, NIPAL2,
NKAPD1, NLRC5, NLRX1, NME7, NOSIP, NPAT, NPLOC4, NRM, NSMCE2, NT5C, NTAQ1, NTRK1, NUAK2, NUCKS1, NUDT3, NUF2, NUP35, NUP62, ODR4, OGFOD3, OLFML2B, OR2H2, OSBPL3, OSGEPL1, OSGIN2,
OXLD1, PABPC1, PABPC3, PAFAH1B2, PARP10, PCSK7, PCYT2, PDHX, PEA15, PEX2, PIGC, PIGM, PIH1D1, PIK3C2B, PIKFYVE, PIP4P2, PLA2G12A, PLA2G4A, PLB1, PLEKHF2, PLEKHM3, PLEKHO1, PMS1, PNKP, POGK,
POLD1, POLR1A, POLR2K, POLRMT, POU2F1, PPHLN1, PPP1R12C, PPP1R15B, PPP1R16A, PPP1R18, PPP2CB, PPP2R1A, PPP3CA, PRDM10, PRKAG1, PRKD2, PRMT1, PRPF31, PRPF40B, PRRC2A, PRRC2C, PRTN3, PSMC5, PTOV1, PUF60,
PUS7L, PYCR3, PYHIN1, R3HCC1, RACGAP1, RALGPS2, RALY, RAPGEF5, RASAL2, RBBP5, RBIS, RBM7, RC3H1, RCOR3, RCSD1, RDX, RECQL4, RECQL5, RESF1, RFNG, RGS1, RGS18, RHOQ, RIPK2, RNASE6,
RNF19A, RNF2, RNF214, RNF26, RO60, RPAP3, RPE, RPEL1, RPIA, RPL13A, RPL18, RPL28, RPL30, RPL36, RPL7, RPL8, RPS11, RPS15, RPS19, RPS28, RPS5, RPS9, RUMY1, RUMY2, RUMY3,
RUMY4, RUVBL2, RWDD4, S100A4, SACK1D, SACK1H, SAP30BP, SCAF1, SCRIB, SDF4, SELL, SEMA4A, SENP1, SESTD1, SF3B1, SFT2D2, SGO2, SH2D2A, SHARPIN, SIDT2, SIK2, SIK3, SIRT7, SKAP2, SLAMF1,
SLAMF6, SLAMF7, SLAMF8, SLC25A37, SLC2A13, SLC33A2, SLC37A2, SLC38A10, SLC39A10, SLC39A3, SLC39A7, SLC41A1, SLC52A1, SLC52A2, SLC8A1, SMARCD1, SMG7, SMG9, SNRNP70, SNRPD2, SNX19, SNX25, SOAT1, SOX13, SOX4,
SP4, SPAG1, SPATS2, SPATS2L, SPCS3, SRP68, SRPRA, ST8SIA4, STAU2, STK4, STOX2, STT3A, STX6, SUCO, SUPT4H1, SWT1, SYNGR2, TATDN1, TBCD, TBCEL, TCF19, TEPSIN, TFPT, TIFAB, TIGD5,
TIPE2, TIPRL, TLR3, TMEM183A, TMEM183BP, TMEM237, TNFAIP8, TOMM40, TOP1, TOP1MT, TOR1AIP1, TP53TG5, TPD52, TPR, TRA2A, TRAK2, TRAM1, TRAPPC11, TRAPPC4, TRAPPC9, TRIM28, TRMT1L, TSEN34, TSEN54, TTC24,
TUBA1B, TUBB, TWF1, U2AF2, UBASH3B, UBE2M, UBE2S, UBE2T, UBE2W, UBE4A, UBR5, UCHL5, UCK2, UFM1, UHMK1, UQCRB, USP21, USP28, USP39, VAMP4, VASP, VIRMA, VPS11, VPS26B, VPS28,
WBP2, WDR12, WDR75, WWC2, XCL1, XCL2, XPR1, YAF2, YOD1, YWHAZ, ZBTB12, ZBTB37, ZBTB41, ZBTB44, ZC3H11A, ZC3H11B, ZC3H12C, ZC3H15, ZC3H3, ZFAND1, ZFP41, ZFTRAF1, ZNF202, ZNF281, ZNF395,
ZNF444, ZNF446, ZNF526, ZNF579, ZNF580, ZNF628, ZNF641, ZNF654, ZNF7, ZNF706, ZNF784, ZNF831, ZSWIM6, ZW10
